Organism: Mus musculus
Source: MSigDB 2026.2.Mm, Mammalian Phenotype Ontology

Members (8):
- Abca3 (ATP-binding cassette, sub-family A member 3)
- Emb (embigin)
- Fstl1 (follistatin-like 1)
- Nr3c1 (nuclear receptor subfamily 3, group C, member 1)
- Pthlh (parathyroid hormone-like peptide)
- Snx5 (sorting nexin 5)
- Wfdc2 (WAP four-disulfide core domain 2)
- Wnt7b (WNT family member 7B)

Gene set: MP_DECREASED_TYPE_I_PNEUMOCYTE_NUMBER
reduced number of the flattened, branched squamous cells that covers more than 98 percent of the alveolar surface, and have thin (50-100 nm) cytoplasmic extensions to form the air-blood barrier essential for normal gas exchange
Exact source: MP:0010816
